# Hyperparathyroidism, Primary

Organism: Homo sapiens
Source: DisGeNET, all sources
Class: Disease or Syndrome

Score 0.1 to 0.3 (10):
CASR, MEN1, PTH, CDC73, CDKN1B, GCM2, GNA11, AP2S1, RET, VDR

Score below 0.1, mostly text-mined (105):
- HPT (hypoparathyroidism)
- ALB (albumin)
- CALCA (calcitonin related polypeptide alpha)
- CTNNB1 (catenin beta 1)
- PTHLH (parathyroid hormone like hormone)
- FGF23 (fibroblast growth factor 23)
- DMD (dystrophin)
- BEST1 (bestrophin 1)
- KL (klotho)
- ALPP (alkaline phosphatase, placental)
- ATHS (atherosclerosis susceptibility (lipoprotein associated))
- CCND1 (cyclin D1)
- CFTR (CF transmembrane conductance regulator)
- CHGA (chromogranin A)
- GNA12 (G protein subunit alpha 12)
- GRN (granulin precursor)
- IL6 (interleukin 6)
- NR3C2 (nuclear receptor subfamily 3 group C member 2)
- TNFRSF11B (TNF receptor superfamily member 11b)
- SLPI (secretory leukocyte peptidase inhibitor)
- SPINK1 (serine peptidase inhibitor Kazal type 1)
- CCL27 (C-C motif chemokine ligand 27)
- ATRNL1 (attractin like 1)
- PDLIM3 (PDZ and LIM domain 3)
- NAT10 (N-acetyltransferase 10)
- ASRGL1 (asparaginase and isoaspartyl peptidase 1)
- ADM (adrenomedullin)
- AGT (angiotensinogen)
- APC (APC regulator of Wnt signaling pathway)
- APRT (adenine phosphoribosyltransferase)
- BGLAP (bone gamma-carboxyglutamate protein)
- BTF3P11 (basic transcription factor 3 pseudogene 11)
- CD38 (CD38 molecule)
- CSE1L (chromosome segregation 1 like)
- CTNND1 (catenin delta 1)
- CYP19A1 (cytochrome P450 family 19 subfamily A member 1)
- DBP (D-box binding PAR bZIP transcription factor)
- ACE (angiotensin I converting enzyme)
- DMP1 (dentin matrix acidic phosphoprotein 1)
- EMP1 (epithelial membrane protein 1)
- ESR1 (estrogen receptor 1)
- GC (GC vitamin D binding protein)
- GCG (glucagon)
- IFI27 (interferon alpha inducible protein 27)
- IGF1 (insulin like growth factor 1)
- IGFBP3 (insulin like growth factor binding protein 3)
- IL11 (interleukin 11)
- IL17A (interleukin 17A)
- JAK2 (Janus kinase 2)
- KCNQ1 (potassium voltage-gated channel subfamily Q member 1)
- LRP2 (LDL receptor related protein 2)
- LRP5 (LDL receptor related protein 5)
- MFAP1 (microfibril associated protein 1)
- MIP (major intrinsic protein of lens fiber)
- NOS3 (nitric oxide synthase 3)
- PRLR (prolactin receptor)
- PRSS2 (serine protease 2)
- PSMD9 (proteasome 26S subunit, non-ATPase 9)
- PTMS (parathymosin)
- RASA1 (RAS p21 protein activator 1)
- SDHC (succinate dehydrogenase complex subunit C)
- SLC12A1 (solute carrier family 12 member 1)
- SPP1 (secreted phosphoprotein 1)
- ADAM17 (ADAM metallopeptidase domain 17)
- TAT (tyrosine aminotransferase)
- TNF (tumor necrosis factor)
- WNT10B (Wnt family member 10B)
- FZD5 (frizzled class receptor 5)
- FZD1 (frizzled class receptor 1)
- FZD4 (frizzled class receptor 4)
- RGS5 (regulator of G protein signaling 5)
- TNFSF11 (TNF superfamily member 11)
- TNFSF10 (TNF superfamily member 10)
- TNFRSF11A (TNF receptor superfamily member 11a)
- AIP (AHR interacting HSP90 co-chaperone)
- ADAMTS4 (ADAM metallopeptidase with thrombospondin type 1 motif 4)
- BCAR1 (BCAR1 scaffold protein, Cas family member)
- RAPGEF5 (Rap guanine nucleotide exchange factor 5)
- ADGRG2 (adhesion G protein-coupled receptor G2)
- ZNRD2 (zinc ribbon domain containing 2)
- DCTN6 (dynactin subunit 6)
- LPAR3 (lysophosphatidic acid receptor 3)
- HAVCR1 (hepatitis A virus cellular receptor 1)
- DERL2 (derlin 2)
- TMED7 (transmembrane p24 trafficking protein 7)
- SDHAF2 (succinate dehydrogenase complex assembly factor 2)
- ADAMTS9 (ADAM metallopeptidase with thrombospondin type 1 motif 9)
- ZNF410 (zinc finger protein 410)
- LGR6 (leucine rich repeat containing G protein-coupled receptor 6)
- SLC26A6 (solute carrier family 26 member 6)
- CRISPLD2 (cysteine rich secretory protein LCCL domain containing 2)
- MRGPRX3 (MAS related GPR family member X3)
- MRGPRX4 (MAS related GPR family member X4)
- GPR151 (G protein-coupled receptor 151)
- OXER1 (oxoeicosanoid receptor 1)
- GPRC6A (G protein-coupled receptor class C group 6 member A)
- MRGPRX1 (MAS related GPR family member X1)
- TICAM2 (TIR domain containing adaptor molecule 2)
- MIR28 (microRNA 28)
- MIR30E (microRNA 30e)
- VN1R17P (vomeronasal 1 receptor 17 pseudogene)
- GPR166P (G protein-coupled receptor 166, pseudogene)
- TMED7-TICAM2 (TMED7-TICAM2 readthrough)
- TMX2-CTNND1 (TMX2-CTNND1 readthrough (NMD candidate))
- H3P23 (H3 histone pseudogene 23)

UMLS: C0221002
